epidermal growth factor receptor activity
Drosophila melanogaster, Gene Ontology annotations

Combining with an epidermal growth factor receptor ligand and transmitting the signal across the plasma membrane to initiate a change in cell activity.

Identifier: GO:0005006
Synonyms: EGF receptor activity; EGFR; epidermal growth factor-activated receptor activity; TGF-alpha receptor activity; transforming growth factor-alpha receptor activity
Parent terms: is a transmembrane receptor protein tyrosine kinase activity
Aspect: molecular function
Evidence codes: IDA direct assay

Genes annotated directly (1):
- Egfr (Epidermal growth factor receptor): enables, IDA (has input spi; part of epidermal growth factor receptor signaling pathway) PMID:10688656; IDA (has input grk) PMID:11782411; IDA (part of epidermal growth factor receptor signaling pathway) PMID:7601354; IDA (has input spi; part of epidermal growth factor receptor signaling pathway) PMID:7651519; 1 more
